HSD3B2
Homo sapiens, Enrichr library BioPlex 2017

Set type: proteins that physically interact with the named protein or belong to its complex
Resource: http://bioplex.hms.harvard.edu/

Genes (18):
- CTSF (cathepsin F)
- DDX46 (DEAD-box helicase 46)
- H2AC11 (H2A clustered histone 11)
- H3-7 (H3.7 histone (putative))
- HSD3B1 (hydroxy-delta-5-steroid dehydrogenase, 3 beta- and steroid delta-isomerase 1)
- LETM1 (leucine zipper and EF-hand containing transmembrane protein 1)
- MACROH2A1 (macroH2A.1 histone)
- MTHFR (methylenetetrahydrofolate reductase)
- NARS1 (asparaginyl-tRNA synthetase 1)
- PC (pyruvate carboxylase)
- TBL3 (transducin beta like 3)
- TCEA1 (transcription elongation factor A1)
- TMEM38A (transmembrane protein 38A)
- TOP2A (DNA topoisomerase II alpha)
- TOP2B (DNA topoisomerase II beta)
- VRK1 (VRK serine/threonine kinase 1)
- WBP11 (WW domain binding protein 11)
- WDR36 (WD repeat domain 36)
